Disease: isolated craniosynostosis
Species: Homo sapiens
Database: GenCC gene-disease validity submissions
Identifier: MONDO:0015337

Genes (1):
- BMP7 (bone morphogenetic protein 7): limited (autosomal dominant, PanelApp Australia) PMID:24429398 PMID:32266521
